Transcription factor: ZNF70 (zinc finger protein 70)
Species: Homo sapiens
Database: ChEA3 tissue library, other lower GI
Content: genes co-expressed with the factor in samples of this tissue

Co-expressed genes (300):
LRCH3, ZNF791, ADGRD2, SLC35E3, AC073065.3, YIPF4, TMEM40, METTL21A, TSPAN10, ORC6, ZNF793, ZNF556, VASH2, DDX46, AAK1, RFC1, ZBTB25, DYNC1I2, GEMIN6, WDR31, MCF2L2, UPF2, VPS53, CMB9-22P13.1, CACNA1A,
ZNF7, RASGRP3, ZNF8, BEND2, EXOSC6, AC110926.4, SPACA7, EFCAB11, TRIM72, ZNF665, FBXO36, DUSP28, CICP27, FBXL20, CA5A, LRRC57, GOSR1, FCRL2, CREG2, MPHOSPH8, CCDC122, PHACTR4, SEPTIN12, TTPAL, KCNG4,
ZFP42, ETFBKMT, GDPGP1, TRMT10B, LRRD1, PCDH11X, NUBPL, GIPR, CTD-2521M24.4, RP11-175B9.2, CFAP97D1, IRGQ, RP1-34L19.1, CEP104, GARRE1, AHI1, CERS5, HSPA4L, MRNIP, MORN3, GPR82, ZNF713, GPR157, CYP20A1, MITD1,
SLC29A4, CHST12, ZNF500, ZBTB8A, POLB, HCAR1, MRI1, TANGO2, STPG1, SNX22, ZNF383, UQCRHL, DNAH2, CWF19L2, NSRP1, FEM1A, SYAP1, MTO1, CD200, METAP2, CCL16, P2RX5-TAX1BP3, SMARCC1, ERICH1, ELOCP33,
ZNF283, EIF5B, AP1M1, ARL17B, SPRYD4, FAM133B, CYP1A2, WHAMM, POLR2J3, PGM5P2, C3orf62, GBP1P1, AP003068.18, RP11-307A17.2, MRPS17P1, RP11-124D2.7, ZNF567, RAB13, AC111200.2, PGBD4, LINC02210, RSRC2, AC004019.10, C5AR2, BRD3,
EIF3CL, SHC1P2, LRTOMT, AP4S1, USP8, POLR1G, RASEF, ZDHHC24, ANKRD11, CEP89, CNR2, TMEM266, ZNF26, ANKRD20A1, TSLIG3C, LRRC69, ZC3H13, RGS12, CDK11A, SCRG1, SCAND2P, ZNF506, SFI1, ZRSR2, C15orf40,
RILPL1, RP11-229P13.2, KCNJ5, ANKRD18A, ATXN2, FTLP6, RSRC1, AL049794.1, CNOT9, OR7E94P, TRIM73, EIF3J, POLR1C, C2CD3, LIN52, NKAP, ZBTB8B, MEFV, PRRG3, ANKLE2, RP11-680E19.1, SGK3, LARP1B, E2F3P2, ZNF101,
FRMPD1, SPATA31A7, TMEM192, RBM28, FBXL18, POLA2, MEIOC, AP006285.1, AP006285.2, HYKK, HELB, ZKSCAN3, NRDE2, SPMIP8, SLC35E1, KNOP1, AC105339.1, TRAPPC2, PLA2G2C, SLC25A33, GPR12, CFAP251, SLC36A2, CSPP1, PNPT1,
ANKRD30B, CFDP1, RP11-468E2.4, MTDH, MTFMT, PRP4K, TMEM88, NMT2, RIMS2, DHFR2, DBF4B, PIDD1, GTF2IRD2, TOGARAM2, YTHDC1, KCNK6, AC025335.1, MPLKIP, MGAT4C, KIF6, SPATA31C1, SYF2, MIR9-1HG, GATD1, SOX4,
NANOG, RP11-235E17.2, HAMP, ZPR1, LTBR, RPP14, ZNF329, TBX6, RNF168, ANKRD36B, THOC5, SRP19, ORAI2, DDX25, CABP4, NOM1, AC019109.1, MEMO1, HNRNPM, RP5-1000K24.2, SPINK9, DDX27, IL12RB1, LDLRAD2, DAND5,
SH2D3A, RP11-346I3.2, PROSER3, TRAPPC5, ABCF1, ARID4B, ZNF619, ZNF396, ZNF419, EIF2S2, RAD51C, TAF8, ZNF774, SGO2, LEO1, CIRSR, AC073109.2, NKAPD1, CHAF1B, GIGYF2, CLIP1, XPNPEP3, RP11-111M22.2, DNAJC2, RP11-2I17.1,
C17orf75, KLB, SLAMF6, PRXL2C, IFT54, HMGB1P5, TUBD1, BRD4, RPL7L1, FAM227A, DOC2A, IZUMO1, RPL32P3, DDX18, ANKRD16, NUPR1, NFIC, PRRC2C, RP11-77H9.1, AIRIM, ZNF844, FBXW10, PAAF1, LYPD5, ZNF430
